neuropeptide receptor activity
Homo sapiens, Harmonizome dataset GO Molecular Function Annotations

Combining with a neuropeptide to initiate a change in cell activity. (Gene Ontology, GO_0008188)

Link: http://amigo.geneontology.org/amigo/term/GO:0008188
Set type: molecular function
Association: gene-molecular function associations from curated gene annotations
Measurement: association by literature curation

Genes (42):
- BRS3 (bombesin receptor subtype 3)
- GALR1 (galanin receptor 1)
- GALR2 (galanin receptor 2)
- GALR3 (galanin receptor 3)
- GPR139 (G protein-coupled receptor 139)
- GPR143 (G protein-coupled receptor 143)
- GPR83 (G protein-coupled receptor 83)
- GRPR (gastrin releasing peptide receptor)
- HCRTR1 (hypocretin receptor 1)
- HCRTR2 (hypocretin receptor 2)
- KISS1R (KISS1 receptor)
- MC2R (melanocortin 2 receptor)
- MCHR1 (melanin concentrating hormone receptor 1)
- NMBR (neuromedin B receptor)
- NMUR1 (neuromedin U receptor 1)
- NMUR2 (neuromedin U receptor 2)
- NPBWR1 (neuropeptides B and W receptor 1)
- NPBWR2 (neuropeptides B and W receptor 2)
- NPFFR1 (neuropeptide FF receptor 1)
- NPFFR2 (neuropeptide FF receptor 2)
- NPSR1 (neuropeptide S receptor 1)
- NPY1R (neuropeptide Y receptor Y1)
- NPY2R (neuropeptide Y receptor Y2)
- NPY5R (neuropeptide Y receptor Y5)
- NTSR1 (neurotensin receptor 1)
- NTSR2 (neurotensin receptor 2)
- OPRM1 (opioid receptor mu 1)
- PRLHR (prolactin releasing hormone receptor)
- PROKR1 (prokineticin receptor 1)
- PROKR2 (prokineticin receptor 2)
- QRFPR (pyroglutamylated RFamide peptide receptor)
- SORCS1 (sortilin related VPS10 domain containing receptor 1)
- SORCS2 (sortilin related VPS10 domain containing receptor 2)
- SORCS3 (sortilin related VPS10 domain containing receptor 3)
- SSTR1 (somatostatin receptor 1)
- SSTR2 (somatostatin receptor 2)
- SSTR3 (somatostatin receptor 3)
- SSTR4 (somatostatin receptor 4)
- SSTR5 (somatostatin receptor 5)
- TACR1 (tachykinin receptor 1)
- TACR2 (tachykinin receptor 2)
- TACR3 (tachykinin receptor 3)
